Therapeutic Target Database, successful target

Drugs by highest clinical status
Approved: Basiliximab (modulator)
Phase 3: Inolimomab (modulator)
Phase 2: RFT-5.dgA (modulator); LMB-2 (modulator)
Phase 1: CHT-25 (modulator); RG6292
Terminated: HuMax-TAC

Function: The receptor is involved in the regulation of immune tolerance by controlling regulatory T cells (TREGs) activity. TREGs suppress the activation and expansion of autoreactive T-cells. Receptor for interleukin-2.
Class: Cytokine receptor
Synonyms: TAC antigen; Interleukin-2 receptor subunit alpha; IL2-RA; IL-2R subunit alpha; IL-2-RA; IL-2 receptor subunit alpha; IL-2 receptor alpha subunit; CD25 antigen; CD25
Gene: IL2RA
Target: Interleukin 2 receptor alpha (IL2RA)
